Gene set: abnormal atrioventricular conduction
Species: Homo sapiens
Database: Harmonizome dataset GWASdb SNP-Phenotype Associations
Link: http://jjwanglab.org/gwasdb/gwasdb2/gwasdb2/go_trait/HP:0005150
Set type: phenotype
Association: gene-phenotype associations by manual GWAS curation
Measurement: genetic association by data aggregation from genome-wide association and other genetic association studies

Genes (159):
SCN10A, MYH6, KIAA1755, CD46, CCDC141, SYT10, FADS1, NFIA, SCN5A, CHRM2, NKX2-5, CEP85L, SIPA1L1, TBX5, VTI1A, GOSR2, SETBP1, FNDC3B, HEATR5B, RFX4, CPNE8, TKT, CRIM1, PRKCA, CASQ2,
TFPI, RBFOX1, FAM149B1, PDE11A, CPNE5, TMEM135, PADI3, SLC35F1, ACTN4, CNTN5, GIGYF1, KCNMA1, LNPK, CLCNKA, OSBP2, DCP1A, SERPINI1, SMAD3, DAB2IP, TMEM132D, FABP7, CA10, EFNA5, ARRB1, PRKG1,
MAPK1, ST8SIA2, ZNF385D, DOCK4, ITPR2, MAGI1, CHD6, CMYA5, KIAA1549L, PIEZO2, CTNNA2, ELAVL2, TP73, WDR86, LGALS4, CNPY3, LDAH, RASGRF1, ARHGEF3, NCEH1, TK1, PTK2, MYH11, MAP2, ANKRD33B,
MBD5, CDH4, ZFPM2, CACNA1C, PARP12, VWA3B, GALNT17, EBF1, SLC38A8, CSMD1, RALYL, TENM4, P2RX7, HS3ST4, MCPH1, LAMA1, KLHL21, MTPN, GABRR1, SEC31B, KLHL1, ALK, TCF21, TGFB2, LINGO2,
TMEM87B, ITGA1, NCOA1, MAP3K5, CACNB2, PPP2R2B, ITGA9, SERPINB11, HSD17B12, CYFIP2, RAB40C, EML6, ACTA2, SGCZ, ALG9, TCF7L1, NKAIN2, PIGQ, SSUH2, LAMB1, PPM1H, FAS, TMEM232, RNLS, ANTXR1,
ZNF516, TNFRSF10D, CLMN, AGPAT5, CPQ, NCALD, TRIM67, OPCML, DLG2, GRM5, VAV3, ACYP2, TRPM5, FAXC, PIP5K1B, SULT2A1, IDE, ATP1A2, SDHA, SPEG, ADORA3, SPEN-AS1, CRYAB, CENPO, TAFA2,
NACA, PRPF3, NCKIPSD, IP6K2, MMS19, MSI1, PPP4C, NAE1, SLC25A20
